Set: Porphyrin and chlorophyll metabolism
Species: Caenorhabditis elegans
Database: WormEnrichr library KEGG 2019
Set type: genes taking part in a curated pathway

Genes (21):
- cchl-1 (putative holocytochrome-c-type synthase)
- ugt-50 (Putative UDP-glucuronosyltransferase ugt-50;UDP-glucuronosyltransferase;glucuronosyltransferase)
- ugt-58 (Putative UDP-glucuronosyltransferase ugt-58)
- ugt-6 (UDP-glucuronosyltransferase)
- frh-1 (Frataxin, mitochondrial)
- Y105E8B.9 (Beta-glucuronidase)
- mmab-1 (Corrinoid adenosyltransferase MMAB)
- ugt-48 (Putative UDP-glucuronosyltransferase ugt-48)
- ugt-15 (UDP-glucuronosyltransferase)
- ugt-18 (UDP-glucuronosyltransferase)
- ears-2 (Nondiscriminating glutamyl-tRNA synthetase EARS2, mitochondrial)
- ugt-55 (Putative UDP-glucuronosyltransferase ugt-55)
- ugt-46 (Putative UDP-glucuronosyltransferase ugt-46;glucuronosyltransferase)
- fecl-1 (FErroChelatase-Like)
- ugt-61 (UDP-glucuronosyltransferase)
- ears-1 (glutamate--tRNA ligase)
- ugt-62 (UDP-glucuronosyltransferase)
- ugt-56 (Putative UDP-glucuronosyltransferase ugt-56)
- cox-15 (EOG090X04TT)
- cox-10 (Protoheme IX farnesyltransferase, mitochondrial)
- ugt-23 (UDP-glucuronosyltransferase)
